Organism: Homo sapiens
Source: miEAA, GO Annotations indirect mature

microRNAs (30):
hsa-miR-4794 hsa-miR-3191-5p hsa-miR-4677-5p hsa-miR-6764-3p hsa-miR-3691-3p hsa-miR-4273 hsa-miR-133b hsa-miR-6739-3p hsa-miR-5701 hsa-miR-149-5p hsa-miR-5695 hsa-miR-518c-5p hsa-miR-515-5p hsa-miR-6504-5p hsa-miR-519d-5p hsa-miR-1248 hsa-miR-7156-5p hsa-miR-326 hsa-miR-3064-5p hsa-miR-133a-3p hsa-miR-6824-3p hsa-miR-330-5p hsa-miR-5088-3p hsa-miR-2117 hsa-miR-1264
hsa-miR-8063 hsa-miR-5587-5p hsa-miR-664a-5p hsa-miR-4698 hsa-miR-519e-5p

microRNA set: calmodulin-activated dual specificity 3',5'-cyclic-GMP, 3',5'-cyclic-AMP phosphodiesterase activity (GO:0004117)
